Pathway: Pancreas Function - Delta Cell
Species: Mus musculus
Database: PathWhiz, Enrichment Map gene sets
Identifier: PW122406
Note: members projected from human orthologs

Genes (6):
Sst, Cacna2d2, Abcc8, Cacnb1, Cacna1a, Slc2a2
